# Neurofibromatosis 3

Organism: Homo sapiens
Source: DisGeNET, curated associations
Class: Neoplastic Process

Associated genes (5):
- NF1 (neurofibromin 1): score 0.30; CTD; 1 papers
- NF2 (NF2, moesin-ezrin-radixin like (MERLIN) tumor suppressor): score 0.30; ORPHANET; 1 papers
- SMARCB1 (SWI/SNF related BAF chromatin remodeling complex subunit B1): score 0.30; ORPHANET; 2 papers
- LZTR1 (leucine zipper like post translational regulator 1): score 0.30; ORPHANET; 1 papers
- COQ6 (coenzyme Q6, monooxygenase): score 0.30; ORPHANET; 1 papers

UMLS: C0917817
